# IST-MEL1

Organism: Homo sapiens
Source: Enrichr library DepMap CRISPR GeneDependency CellLines 2023
Set type: genes whose CRISPR knockout reduces the fitness of a cancer cell line
Resource: https://depmap.org/

Genes (520):
FBXL5, MBTD1, H4C5, AHCYL1, VTI1B, MESD, TMX2, METTL17, CEPT1, MCUB, RAB11A, NISCH, RPL36A, NXT1, CYP3A43, GLRX5, FRAS1, CTDNEP1, ZNF676, PDSS2, NUFIP2, TIPRL, APH1A, IFITM2, KRT8,
INTS14, SPRR1B, TBC1D28, TLCD1, RPL35A, DDX19A, PPP6R3, XYLT2, RNASEK, AVPR1A, TMEM11, ERAL1, SREBF1, TSPAN31, ZYG11B, HAP1, MLX, LSM12, PPHLN1, GZMH, SMUG1, COX6C, ATF1, PRORP, RHEBL1,
H2AC25, H3C1, BCAP29, NMS, SIX1, RNF181, BMPR1A, LCE2C, TXNDC9, FAM177B, ZNF658, SPAG5, PFDN4, DPY19L2, C19orf25, ARID2, MKLN1, DSCC1, SUMO2, UFM1, WDR70, LTB4R, ELMO2, MRPS9, LCE1F,
CFAP97D1, IKBKG, YIPF3, MRPS27, MAP2K7, CCBE1, LLPH, PAN2, ZNF506, LST1, RHOG, SAP130, TNPO1, PTH2, RANBP1, PKN2, RNF31, ARPC2, CD47, YWHAZ, NCKAP1, DDX1, SIGLEC11, MICOS10, YPEL1,
RAB1A, ATOSB, NFYA, ARHGEF7, NDUFA8, HLA-C, FBXO22, BRI3, EGLN1, PARS2, GNPNAT1, TLN1, EEF1A1, FCGR1A, LAMC3, RTRAF, INTS10, RPSA, UNC45A, SMPD4, SSBP3, CDC25B, CCNF, CDCP2, KCTD10,
RPS2, GIPC2, PDS5A, EPC2, UBXN6, MYO1H, GET1, RBM5, CFHR3, H2BC26, TNS3, TP53BP2, WHAMM, WSB2, CCDC144A, SLC29A2, CYB5R4, INO80E, TIPARP, METTL15, DPCD, SURF4, SOWAHC, DIPK1A, SNX17,
POLG2, SLC4A7, CNOT9, CEBPB, ARID5A, PTK2, CDC42EP2, EEF1AKMT3, MITD1, TEKT4, LGALS9, GATAD2B, CDK6, CHPT1, BCAR1, VPS37C, PGAP6, CYP4F11, IGF2BP2, TUBB4B, WARS2, INHBE, SPOP, TAF1D, UQCR11,
JUN, BIRC6, TRAF2, ITGB5, LCMT1, STARD7, PDCL3, ZFP36L2, IKZF4, BRAT1, SCRN2, CRHBP, ACSL3, BAP1, SVBP, LYRM7, INTS4, SOX9, TMEM97, ITGAV, SDF2, SPECC1L, BPNT2, ZFX, AK2,
THOC6, EAF1, POC1A, NUP58, NACA2, MXRA7, GPX8, CYFIP1, PEA15, SP2, ZNF143, LRP1, GATAD2A, EIF5B, USE1, ARF1, CITED4, VN1R1, ZNF91, RELA, TEN1, PHACTR4, BLMH, LARP4, MAPKAP1,
MRPS6, GLI1, MTMR4, ADAM11, COG6, SOX10, IL17D, TRAPPC13, ZNRD2, PIN4, RBL1, DUSP4, KRTAP21-1, VDAC2, BIRC2, CYP27B1, CACNB3, DEFB129, ANAPC13, LGI1, ASPM, CKAP2, PCNX3, C9orf78, ABHD15,
CASC3, TFAP2C, SAMD4B, HMG20A, PRKACG, RPS10, DDN, TRIM54, SLC22A15, RAB11FIP4, FBLIM1, ITGB3, JAZF1, UBE2V1, ZFYVE16, C17orf58, MRPL3, CHTOP, HNRNPA2B1, LIG3, CAST, AKTIP, DUXA, SMAD6, PHF12,
WAPL, WDTC1, PPME1, STAG2, ARL4D, ABCD1, ZFC3H1, AQP7, LUC7L2, SMG1, UBC, ISCA1, MCIDAS, ZNF606, CNN2, RFWD3, RPIA, NCDN, WNT1, TARBP2, MIF4GD, TRIM45, COL11A2, MRPS7, RPL6,
CKS2, GGNBP2, PLEC, PDCD5, RAB10, EPOP, KLHDC1, H3-3B, PPCS, ATP13A1, ALG10, UBA5, FERMT2, C5orf15, DPH1, C3orf38, MIA3, FLII, AKIRIN1, SLC44A3, ACACA, THAP5, MTIF2, MDM2, TOR1AIP2,
EXOC8, GPATCH1, NOA1, CFAP276, FAHD2A, XAGE3, TM7SF2, COG4, PIGH, RPL7L1, C12orf56, SNRPD3, ZFP69, LMBR1L, GOT2, CFAP57, IDH3A, CNOT2, MACIR, ELL3, GGT1, HNRNPA0, TMEM150A, RPL21, LENG1,
SCNM1, SEPSECS, GBP3, VPS4A, EDC4, PXN, APC, NPM3, CD276, NSRP1, COX18, FAM91A1, KMT5B, FBXO42, YTHDF2, RPL15, PGPEP1, ANKIB1, PTAR1, RBM10, UMPS, NFRKB, FAM50A, INTS15, TSNAX,
HERPUD2, CERS2, KIFBP, DDA1, RPL13A, HAPSTR1, CCDC43, MSH2, PLAC8, HNRNPA1L2, NAA30, ANGPTL3, BCDIN3D, MAOA, ZNF486, IPMK, COG2, ENDOG, MRPL15, TFPT, CEP290, TCEAL9, ZNF559, TAB2, MIX23,
DROSHA, SNX6, DDI2, KIAA2013, KCNIP3, PAQR6, MRPL24, FAAP20, DHX35, RAPGEF1, ENO1, ARHGEF5, GNAQ, MAP3K7, NDUFA5, JAM2, NPEPPS, KRAS, KMT2D, EGR2, RAB15, HES7, KDM5C, NDE1, UBR5,
KRTAP10-9, GIGYF1, WDR73, SMARCA4, PPP1R36, HNRNPA1, FAM168A, PPM1G, FAF2, FOXK1, PHC1, TAF13, MRPS31, MAPK1IP1L, CHTF8, TFEC, RRAGA, RRN3, COG5, MED7, GTF3C6, KLRC2, TM9SF3, UBE2S, METTL1,
PDCL, BNIP2, HCFC1R1, RAD23B, PNMT, MALL, ILK, LRRC37B, PAXIP1, POC1B, ZNF689, RPL23A, GRAP, MANF, UBA6, QKI, UBIAD1, YEATS2, MSL1, RGP1, FOSL1, MRPL48, XRCC2, DPH2, SLC6A8,
SLC35G3, HEXIM1, DNAL1, DPM3, UBE2R2, SH3BP5L, VCL, GAS2L2, CYC1, TIMM8A, PRDX2, RBSN, KIF18B, EFR3A, HSP90AB1, COMMD8, IPPK, ENSA, MAPK6, GPI, SCFD2, ACSL4, COX5B, ALDOC, CD58,
TCERG1, G3BP2, PPP6C, SMARCD1, WDR36, GML, RND1, P2RY12, ASIC1, ARL3, MSI2, LCE1B, STN1, KRTAP9-6, COXFA4, CCDC152, CAND1, ZMYM3, MYG1, SHLD2
